Cell type: Fibroblast, Ovary, Ovarian Cancer
Species: Homo sapiens
Database: CellMarker 2.0
Cell Ontology: CL:0000057
Papers: Dissociation of solid tumor tissues with cold active protease for single-cell RNA-seq minimizes conserved collagenase-associated stress responses. Genome biology 2019 (PMID 31623682) | Oncostatin M Receptor-Targeted Antibodies Suppress STAT3 Signaling and Inhibit Ovarian Cancer Growth. Cancer research 2021 (PMID 34380633)
Tissue: Ovary
Condition: Ovarian Cancer

Marker genes (4):
- COL1A1 (collagen type I alpha 1 chain): experiment (PMID 34380633)
- DCN (decorin): experiment (PMID 34380633)
- FAP (fibroblast activation protein alpha): experiment (PMID 31623682)
- PDPN (podoplanin): experiment (PMID 34380633)
